sclerosing cholangitis
Homo sapiens, Rat Genome Database disease ontology annotations

Chronic inflammatory disease of the BILIARY TRACT. It is characterized by fibrosis and hardening of the intrahepatic and extrahepatic biliary ductal systems leading to bile duct strictures, CHOLESTASIS, and eventual BILIARY CIRRHOSIS.

Identifier: DOID:14268
Synonyms: fibrosing cholangitis; ISOLATED NEONATAL SCLEROSING CHOLANGITIS; Sclerosing Cholangiitides; Sclerosing Cholangiitis; Sclerosing Cholangitides
Parent terms: is a cholangitis
Child terms with annotated genes: primary sclerosing cholangitis (11); ichthyosis, leukocyte vacuoles, alopecia, and sclerosing cholangitis (1)
Evidence codes: EXP inferred from experiment; IAGP association of genotype and phenotype; ISO sequence orthology

Genes annotated directly (8):
- ABCB4 (ATP binding cassette subfamily B member 4): EXP from CTD PMID:16472600; IAGP from ClinVar PMID:17726488; IAGP from ClinVar PMID:25741868; 1 more
- BCL2L11 (BCL2 like 11): EXP from CTD PMID:21151127
- DCDC2 (doublecortin domain containing 2): IAGP from ClinVar; IAGP from OMIM; IAGP from ClinVar PMID:16199547; 6 more
- DOCK8 (dedicator of cytokinesis 8): IAGP from ClinVar
- HIF1A (hypoxia inducible factor 1 subunit alpha): EXP from CTD PMID:22271822
- MST1 (macrophage stimulating 1): EXP from CTD PMID:21151127
- NOS2 (nitric oxide synthase 2): EXP from CTD PMID:12612912
- UBASH3A (ubiquitin associated and SH3 domain containing A): EXP from CTD PMID:27992413

Further genes annotated to more specific terms (11):
- VDR (vitamin D receptor)
- GNRHR (gonadotropin releasing hormone receptor)
- DNASE1 (deoxyribonuclease 1)
- MIR200B (microRNA 200b)
- MIR155 (microRNA 155)
- VEGFA (vascular endothelial growth factor A)
- KRT18 (keratin 18)
- CLDN1 (claudin 1)
- CFTR (CF transmembrane conductance regulator)
- HLA-DQB1 (major histocompatibility complex, class II, DQ beta 1)
- TNF (tumor necrosis factor)
